Organism: Homo sapiens
Source: DisGeNET, all sources
Class: Disease or Syndrome

Score 0.3 or more (1):
- GUCY2D (guanylate cyclase 2D, retinal)

Score 0.1 to 0.3 (14):
CRB1 RPGRIP1 TULP1 CLTA CRX PTPRC RPE65 PROM1 IQCB1 AIPL1 NMNAT1 CEP290 RDH12 LCA5

Score below 0.1, mostly text-mined (65):
SPATA7, LRAT, KCNJ13, CXCL8, IMPDH1, RHO, RPE, MERTK, CCT2, CRB2, RD3, BCL6, CACNA1F, MS4A1, TNFRSF8, CNGA3, CTNNA1, CYP3A4, DIO3, ERBB2, FUT4, GFAP, GNAT2, GRB10, GUCA1A,
GUCA2A, HTC2, IL6, IRF1, MEF2C, MITF, MYCN, MYO7A, NRL, OTX2, PDE6B, RBP3, PRPH2, RHEB, GRK1, RPS19, SORD, TNF, TUB, BEST1, SQSTM1, PCYT1B, IFT140, NR2E3, SH2D3A,
TUBB4B, OLFM4, NUB1, KRT20, AHI1, CNTLN, CABP4, SLC7A14, NYX, PALS1, SLC25A22, POC1B, CYP4V2, SLC16A12, LCA10

Disease: Amaurosis congenita of Leber, type 1
UMLS: C2931258
